WAY-301385
Homo sapiens, Probes & Drugs

Targets (15):
- TDP1 (tyrosyl-DNA phosphodiesterase 1): biochemical pActivity 4.65
- ALDH1A1 (aldehyde dehydrogenase 1 family member A1): biochemical pActivity 4.65
- APEX1 (apurinic/apyrimidinic endodeoxyribonuclease 1): biochemical pActivity 4.85
- FFP: biochemical pActivity 4.75
- RORC (RAR related orphan receptor C): biochemical pActivity 5.65
- KDM4E (lysine demethylase 4E): biochemical pActivity 4.7
- KMT2A (lysine methyltransferase 2A): biochemical pActivity 4.53
- MAPT (microtubule associated protein tau): biochemical pActivity 4.53
- POLB (DNA polymerase beta): biochemical pActivity 4.7
- FFAR1 (free fatty acid receptor 1): cellular pActivity 4.78
- TGR: biochemical pActivity 4.35
- L3MBTL1 (L3MBTL histone methyl-lysine binding protein 1): biochemical pActivity 4.6
- FBXO3 (F-box protein 3): biochemical pActivity 4.5
- MEN1 (menin 1): biochemical pActivity 4.53
- RECQL (RecQ like helicase): biochemical pActivity 4.4
